# GOBP_ERBB4_SIGNALING_PATHWAY

Organism: Mus musculus
Source: MSigDB 2026.2.Mm, GO biological process

ERBB4 signaling pathway

Members (11):
Hbegf Erbb4 Nrg2 Acp4 Btc Cadm1 Nrg1 Erbb2 Nrg3 Ereg Nrg4

Exact source: GO:0038130
